# anaerobic ribonucleoside-triphosphate reductase complex

Organism: Escherichia coli K-12
Source: Gene Ontology annotations
Aspect: cellular component
Evidence codes: IBA biological aspect of ancestor; IDA direct assay; IMP mutant phenotype

An enzyme complex composed of 4 subunits, 2 copies of the large protein (nrdD in E. coli) and 2 copies of the small protein (nrdG in E. coli). It catalyzes the generation of 2'deoxyribonucleotides under anaerobic growth conditions. The larger subunit is the catalytic unit that is activated by the smaller iron-binding subunit.

Genes annotated directly (2):
- nrdD (anaerobic ribonucleoside-triphosphate reductase): part of, IDA PMID:7852304; IMP PMID:8954104; IBA
- nrdG (anaerobic ribonucleoside-triphosphate reductase activating protein): part of, IMP PMID:8954104; IBA

Identifier: GO:0031250
Parent terms: is a catalytic complex; part of cytoplasm
